Organism: Homo sapiens
Source: Harmonizome dataset DISEASES Text-mining Gene-Disease Association Evidence Scores
Set type: disease
Association: gene-disease associations from automated text-mining of biomedical literature
Measurement: association by text-mining

Genes (120):
- AMH (anti-Mullerian hormone)
- FOXL2 (forkhead box L2)
- GNRH1 (gonadotropin releasing hormone 1)
- ZP3 (zona pellucida glycoprotein 3)
- ZP1 (zona pellucida glycoprotein 1)
- GDF9 (growth differentiation factor 9)
- FSHR (follicle stimulating hormone receptor)
- FMR1 (fragile X messenger ribonucleoprotein 1)
- SHBG (sex hormone binding globulin)
- CYP19A1 (cytochrome P450 family 19 subfamily A member 1)
- GALT (galactose-1-phosphate uridylyltransferase)
- STAR (steroidogenic acute regulatory protein)
- ESR1 (estrogen receptor 1)
- ZP4 (zona pellucida glycoprotein 4)
- POF1B (POF1B actin binding protein)
- BMP15 (bone morphogenetic protein 15)
- PRL (prolactin)
- ESR2 (estrogen receptor 2)
- CGRRF1 (cell growth regulator with ring finger domain 1)
- ZP2 (zona pellucida glycoprotein 2)
- DACH2 (dachshund family transcription factor 2)
- SULT2A1 (sulfotransferase family 2A member 1)
- FOXP2 (forkhead box P2)
- PSMC3IP (PSMC3 interacting protein)
- SLC29A4 (solute carrier family 29 member 4)
- INS (insulin)
- EIF2B2 (eukaryotic translation initiation factor 2B subunit beta)
- GALE (UDP-galactose-4-epimerase)
- TMOD3 (tropomodulin 3)
- IGF1 (insulin like growth factor 1)
- AMFR (autocrine motility factor receptor)
- SULT1E1 (sulfotransferase family 1E member 1)
- LARGE2 (LARGE xylosyl- and glucuronyltransferase 2)
- UBC (ubiquitin C)
- POMC (proopiomelanocortin)
- HSD3B1 (hydroxy-delta-5-steroid dehydrogenase, 3 beta- and steroid delta-isomerase 1)
- TEAD2 (TEA domain transcription factor 2)
- PTEN (phosphatase and tensin homolog)
- IGFBP1 (insulin like growth factor binding protein 1)
- HSD17B6 (hydroxysteroid 17-beta dehydrogenase 6)
- BRCA2 (BRCA2 DNA repair associated)
- SRRM2 (serine/arginine repetitive matrix 2)
- NRIP1 (nuclear receptor interacting protein 1)
- TRH (thyrotropin releasing hormone)
- PHB1 (prohibitin 1)
- DCAF6 (DDB1 and CUL4 associated factor 6)
- BMPR1B (bone morphogenetic protein receptor type 1B)
- TP53 (tumor protein p53)
- UGP2 (UDP-glucose pyrophosphorylase 2)
- IMPA1 (inositol monophosphatase 1)
- DNMT3L (DNA methyltransferase 3 like)
- PLOD2 (procollagen-lysine,2-oxoglutarate 5-dioxygenase 2)
- AMHR2 (anti-Mullerian hormone receptor type 2)
- DMRT1 (doublesex and mab-3 related transcription factor 1)
- SRD5A1 (steroid 5 alpha-reductase 1)
- NMB (neuromedin B)
- PGR (progesterone receptor)
- LEP (leptin)
- LY96 (lymphocyte antigen 96)
- SLURP1 (secreted LY6/PLAUR domain containing 1)
- SERPINA7 (serpin family A member 7)
- UST (uronyl 2-sulfotransferase)
- NGF (nerve growth factor)
- CUTA (cutA divalent cation tolerance homolog)
- LHB (luteinizing hormone subunit beta)
- SET (SET nuclear proto-oncogene)
- HSD17B2 (hydroxysteroid 17-beta dehydrogenase 2)
- H6PD (hexose-6-phosphate dehydrogenase/glucose 1-dehydrogenase)
- FUT3 (fucosyltransferase 3 (Lewis blood group))
- TPO (thyroid peroxidase)
- MAEA (macrophage erythroblast attacher, E3 ubiquitin ligase)
- TG (thyroglobulin)
- FMN1 (formin 1)
- FASLG (Fas ligand)
- CYP17A1 (cytochrome P450 family 17 subfamily A member 1)
- PGF (placental growth factor)
- CYCS (cytochrome c, somatic)
- WRN (WRN RecQ like helicase)
- NCOR1 (nuclear receptor corepressor 1)
- STK11 (serine/threonine kinase 11)
- BRCA1 (BRCA1 DNA repair associated)
- PTER (phosphotriesterase related)
- MRPL49 (mitochondrial ribosomal protein L49)
- CYP2B6 (cytochrome P450 family 2 subfamily B member 6)
- MN1 (MN1 proto-oncogene, transcriptional regulator)
- B3GAT2 (beta-1,3-glucuronyltransferase 2)
- ENAM (enamelin)
- CALCA (calcitonin related polypeptide alpha)
- GET4 (guided entry of tail-anchored proteins factor 4)
- HSD17B1 (hydroxysteroid 17-beta dehydrogenase 1)
- UBR5 (ubiquitin protein ligase E3 component n-recognin 5)
- CASP3 (caspase 3)
- GP2 (glycoprotein 2)
- PRLR (prolactin receptor)
- ST14 (ST14 transmembrane serine protease matriptase)
- RPS27A (ribosomal protein S27a)
- ARID1A (AT-rich interaction domain 1A)
- UBB (ubiquitin B)
- GPER1 (G protein-coupled estrogen receptor 1)
- NR5A1 (nuclear receptor subfamily 5 group A member 1)
- ANKRD11 (ankyrin repeat domain 11)
- DYRK1A (dual specificity tyrosine phosphorylation regulated kinase 1A)
- INHA (inhibin subunit alpha)
- HSD17B1P1 (hydroxysteroid 17-beta dehydrogenase 1 pseudogene 1)
- TP63 (tumor protein p63)
- POLG (DNA polymerase gamma, catalytic subunit)
- PCNA (proliferating cell nuclear antigen)
- NR0B1 (nuclear receptor subfamily 0 group B member 1)
- DDC (dopa decarboxylase)
- KRT7 (keratin 7)
- CSH1 (chorionic somatomammotropin hormone 1)
- CDKN2A (cyclin dependent kinase inhibitor 2A)
- HRH2 (histamine receptor H2)
- CSH2 (chorionic somatomammotropin hormone 2)
- SOX9 (SRY-box transcription factor 9)
- CYP2C19 (cytochrome P450 family 2 subfamily C member 19)
- GAL (galanin and GMAP prepropeptide)
- MLX (MAX dimerization protein MLX)
- CTSC (cathepsin C)
- MBTPS1 (membrane bound transcription factor peptidase, site 1)

Gene set: ovarian dysfunction
